Organism: Homo sapiens
Source: miEAA, miRPathDB Reactome mature

microRNAs (40):
hsa-miR-185-5p hsa-miR-6766-5p hsa-miR-146b-5p hsa-miR-1178-3p hsa-miR-34a-5p hsa-miR-4509 hsa-miR-892b hsa-miR-125a-5p hsa-miR-2114-5p hsa-miR-6716-5p hsa-miR-9-3p hsa-miR-624-5p hsa-miR-550a-3p hsa-miR-6760-5p hsa-miR-302d-5p hsa-miR-664b-3p hsa-miR-451a hsa-miR-17-5p hsa-miR-34b-3p hsa-miR-579-3p hsa-miR-21-5p hsa-miR-3152-3p hsa-miR-214-3p hsa-miR-146a-5p hsa-miR-668-3p
hsa-miR-493-3p hsa-miR-106a-5p hsa-miR-2054 hsa-miR-3134 hsa-miR-423-3p hsa-miR-4744 hsa-miR-6756-5p hsa-miR-200b-3p hsa-miR-6853-5p hsa-miR-15a-5p hsa-miR-302b-5p hsa-miR-195-5p hsa-miR-5696 hsa-miR-584-5p hsa-miR-6510-5p

microRNA set: Toll Like Receptor 10 (TLR10) Cascade
